Gene list: DOHH2 HAEMATOPOIETIC AND LYMPHOID TISSUE
Species: Homo sapiens
Database: Enrichr library Cancer Cell Line Encyclopedia
Set type: genes highly expressed in a cancer cell line relative to other lines
Resource: https://portals.broadinstitute.org/ccle/home

Genes (284):
MARCHF1, ACRBP, ACY3, ADAM28, AFF2, AGER, AKAP13, ALOX5, AMER1, ANGPTL6, ANKLE1, ANKRD26, ANKRD44, AP3B1, ARID1B, ARL11, ASB13, ASMTL-AS1, BACH2, BCL6, BCL7A, BFSP2, BLK, BLOC1S6, BMP3,
BMP7, BPNT1, BRWD1, BTNL9, C1orf220, C21orf58, C9orf50, CA6, CADPS, CARD11, CARMIL2, CCDC136, CCDC171, CCDC69, CCDC78, CCDC85A, CD180, CD19, CD22, CD27, CD37, CD38, CD52, CD72, CD79A,
CD79B, CHI3L2, CLEC2D, CNR1, COL4A3, CRHBP, CRIP3, CSF2RB, CXCR5, CYB561A3, CYBB, CYTH4, DCAF1, DEFB126, DEPDC5, DNASE1, DOK3, DRC10, DTX1, E2F2, EAF2, EBLN3P, EIF2AK3, ELL3, ENPP3,
EPM2A, ESR2, FANCA, FAS-AS1, FCRL1, FCRL2, FCRL3, FCRLA, FOLR2, FRMPD3, GAPT, GCSAM, GGA2, GLYATL2, GNA13, GNAL, GNAT1, GNG7, GPR18, GPR52, GRAP, GRIP1, GTSF1L, GUSBP11, H4C6,
HECW1-IT1, HLA-DOB, HMCES, HNRNPA3P1, HRK, HS2ST1, HTR3A, HVCN1, IGHV1-69, IGKV1D-8, IGLL3P, IGLV3-19, IGLV6-57, IGLV7-43, IGSF22, IKZF3, IL10RA, IL21R, IL4R, INKA1, IRAG2, IRF8, ITGAL, JCHAIN, KBTBD8,
KCNK12, KCNN3, KCTD7, KLHL6, LCK, LEKR1, LILRB1, LIMD2, LINC-PINT, LINC00487, LINC00852, LINC02909, LOC100128164, LOC100128993, LOC100130458, LOC100130872, LOC100506762, LOC100506777, LOC100507006, LOC100507024, LOC100507228, LOC100507254, LOC100507330, LOC100507466, LOC100507480,
LOC100652917, LOC100652952, LOC201617, LOC285286, LOC286149, LOC286367, LOC339685, LOC387723, LOC400958, LOC643355, LRRK1, LSM10, LSMEM2, LY86, MAPK10, MBD4, MEGF11, METAP2, MIR600HG, MIXL1, MOB3A, MS4A1, MSS51, MTMR12, MYBPC2,
MYO9A, N4BP3, NAPSB, NEIL1, NFKBID, NIBAN3, NIN, NIPSNAP3B, NLRC3, NLRP4, OPN1SW, OR14J1, ORAI2, P2RY12, P2RY8, PARN, PCDHGC3, PDE4A, PDZD2, PIK3CG, PKHD1L1, PLD4, PLEKHF2, PNOC, PNPLA7,
POU2AF1, POU2F2, PPM1E, PPP1R16B, PPP2R3B, PRDM10, PRDM15, PRDM2, PSMA8, PTPN18, PTPRC, PTPRCAP, PUS10, PVRIG, QSOX2, RAD17, RAPGEF5, RASGRP3, RBM12B-AS1, RBM6, REL, RGS13, RHOBTB2, RNGTT, RSPH6A,
RUBCN, RUBCNL, S100Z, S1PR2, SAMD12, SCAF4, SERPINA9, SERPINB9, SETX, SH2B2, SIGLEC10, SIT1, SLAMF6, SLC15A2, SLC25A27, SLC25A42, SLC2A5, SLC30A4, SLC43A2, SLX4, SMARCB1, SNAI3-AS1, SPIB, STAC3, STAG3,
STAP1, STX7, SYNE2, SYVN1, TAGAP, TASOR2, TBC1D1, TBC1D10C, TLR10, TLR9, TMEM131L, TNFRSF13C, TNFSF8, TRAC, TRAJ41, TRANK1, TSC1, TULP2, UBE2D2, UBE2J1, UBXN1, UIMC1, UVRAG, VNN2, VPREB3,
WEE1, WFDC11, ZC3H12D, ZFAND4, ZNF318, ZNF385B, ZNF581, ZNF831, ZPBP2
